# hexosyltransferase activity

Organism: Sus scrofa
Source: Gene Ontology annotations
Aspect: molecular function
Evidence codes: IEA electronic annotation

Catalysis of the transfer of a hexosyl group from one compound (donor) to another (acceptor).

Genes annotated directly: enables, IEA (28):
A4GALT A4GNT ALG6 ALG8 B3GALNT1 B3GALNT2 B3GALT1 B3GALT2 B3GALT4 B3GALT5 B3GALT6 B3GNT2 B3GNT3 B3GNT4 B3GNT5 B3GNT6 B3GNT7 B3GNT8 B3GNT9 B4GALNT1 B4GALNT2 FUT8 GBGT1 GGTA1 GLT6D1
LARGE1 LOC100156618 LOC110255214

Further genes annotated to more specific terms (156):
GALNT3, STT3B, PIGV, CSGALNACT2, GBA2, F1RUQ4, PYGM, A0A287A3T4, FUT2, TMTC4, QTMAN, CHSY1, DPY19L2, B4GALT3, EPM2A, POGLUT3, POMT1, MGAT4A, GBE1, MGAT3, LOC100515394, A0A8W4FI10, CHPF, POFUT2, FUT4,
STT3A, A0A286ZRB6, GCNT4, UGGT1, A0A287AIY2, GALNT16, CHPF2, GYG2, GALNT11, GCNT7, GALNT18, LOC100513844, A0A8W4F6U6, MGAT4C, GCNT1, GALNT10, GALNT17, B4GALNT3, PLOD3, B4GALNT4, B4GAT1, ALG1, MFNG, GALNT6, DPY19L3,
POMGNT1, COLGALT1, GCNT3, PIGP, GLT8D2, EXTL3, PYGB, UGGT2, TMEM260, A0A287BBU6, DPM1, ALG9, CHSY3, EXT2, MGAT2, PYGL, ALG5, B4GALT2, QTGAL, GALNT1, PIGA, POFUT1, GALNT12, LALBA, LFNG,
B3GAT1, LOC100152566, CSGALNACT1, UGT8, ALG11, A0A287A3B9, AGL, B4GALT7, GALNT14, LOC100517735, HAS1, HEXA, GALNT13, EOGT, TMTC1, B3GLCT, LOC110256581, HAS2, PIGQ, FUT1, RFNG, A0A287AN73, GALNT7, I3LTQ3, FUT9,
B3GAT2, ALG13, A0A8D0PRY3, GALNT15, EXT1, TMTC3, GALNT5, GYS1, A0A287B562, ALG12, POFUT4, TMTC2, ALG10, HAS3, EXTL2, UGT2B31, MGAT5, DPY19L1, MGAT5B, UGCG, POGLUT1, ALG3, GBA1, POMT2, I3LC68,
COLGALT2, FUT7, MGAT4D, B4GALT5, B4GALT1, GALNT2, LOC397380, A0A5G2QHX1, GYS2, LOC100516628, B3GAT3, B4GALT6, UGT1A6, GALNTL6, GYG1, EXTL1, ALG2, MGAT4B, GALNT8, GALNT4, PIGZ, A0A5G2QJ39, DPY19L4, MGAT1, LARGE2,
POGLUT2, OGT, FUT2B, A0A8D0NP23, GALNT9, POFUT3

Identifier: GO:0016758
Synonyms: transferase activity, transferring hexosyl groups
Parent terms: is a glycosyltransferase activity
Child terms with annotated genes: mannosyltransferase activity (21); 1,4-alpha-glucan branching enzyme activity (1); 4-alpha-glucanotransferase activity (1); oligosaccharyl transferase activity (2); 1,4-alpha-oligoglucan phosphorylase activity (3); acetylglucosaminyltransferase activity (43); acetylgalactosaminyltransferase activity (32); galactosyltransferase activity (23); fucosyltransferase activity (12); peptidoglycan glycosyltransferase activity (1); glucuronosyltransferase activity (29); glucosyltransferase activity (20); hyaluronan synthase activity (3)
